# carnitine palmitoyltransferase I deficiency

Organism: Homo sapiens
Source: Alliance of Genome Resources disease annotations
Evidence codes: IAGP association of genotype and phenotype; IEA electronic annotation

A lipid metabolism disorder that is characterized by impaired mitochondrial oxidation of long chain fatty acids in the liver and kidneys resulting in episodes of illness- or fasting-induced hypoketotic hypoglycemia, and has material basis in autosomal recessive inheritance of homozygous or compound heterozygous mutation in the carnitine palmitoyltransferase 1A gene (CPT1A) on chromosome 11q13.

Associated genes (1):
- CPT1A (carnitine palmitoyltransferase 1A): implicated, IAGP | implicated via orthology, IEA based on Cpt1a (Mmu)

Identifier: DOID:0090129
Synonyms: carnitine palmitoyl transferase 1A deficiency; carnitine palmitoyl transferase 1 deficiency; carnitine palmitoyltransferase 1 deficiency; Carnitine Palmitoyltransferase IA Deficiency; carnitine palmitoyl transferase IA deficiency; CARNITINE PALMITOYLTRANSFERASE TYPE I DEFICIENCY
Parent terms: is a lipid metabolism disorder; is a hypoglycemia
